Set: H3K9me3_CD4 Naive Primary Cells
Species: Homo sapiens
Database: Harmonizome dataset Roadmap Epigenomics Histone Modification Site Profiles
Set type: histone modification site profile
Association: gene-histone modification site profile associations by modification of histone near gene in cell or tissue
Measurement: histone DNA-binding by ChIP-seq

Genes (28):
ANGPTL8, CD180, CDH18, CYP2J2, DBX1, EIF5A2, FEM1C, GIMAP6, GVINP1, LINC00293, LOC100505715, LOC100506730, MIR3974, MIR4264, MTRNR2L1, OR5D13, OR5D18, PCDHGA8, PI15, REG3A, ROCK1P1, SEMA3E, SLC10A5, SNORD115-42, SNX16,
USP9Y, ZNF137P, ZNF586
